Organism: Sus scrofa
Source: Gene Ontology annotations
Aspect: molecular function
Evidence codes: IBA biological aspect of ancestor; IEA electronic annotation

Genes annotated directly (2):
- CEPT1 (choline/ethanolamine phosphotransferase 1): enables, IEA; IBA
- SELENOI (selenoprotein I): enables, IEA; IBA

GO term: ethanolaminephosphotransferase activity
Catalysis of the reaction: CDP-ethanolamine + 1,2-diacylglycerol = CMP + a phosphatidylethanolamine.
Identifier: GO:0004307
Parent terms: is a CDP-alcohol phosphatidyltransferase activity
